GOBP_POSITIVE_REGULATION_OF_NITRIC_OXIDE_BIOSYNTHETIC_PROCESS
Mus musculus, MSigDB 2026.2.Mm, GO biological process

positive regulation of nitric oxide biosynthetic process

Exact source: GO:0045429

Members (51):
Agt Agxt2 Aif1 Akt1 Akt2 Aox1 Apoe App Asl Ass1 Cd36 Clec7a Clu Cpeb1 Crp Ddah1 Dnm2 Esr1 H2-M3 Hrh1 Hsp90aa1 Hsp90ab1 Icam1 Ifng Il1b
Il6 Insr Itgb2 Jak2 Jak3 Klf2 Klf4 Klrk1 Mtor Nfatc3 Pik3cb Pkd2 Ptgs2 Ptk2b Ptx3 Smad3 Smpd3 Sod2 Ticam1 Tlr2 Tlr4 Tlr5 Tlr6 Tnf Trpv1
Ulbp1
